Disease: retinitis pigmentosa 54
Species: Xenopus laevis
Database: Alliance of Genome Resources disease annotations
Description: A retinitis pigmentosa that has material basis in mutation in the C2ORF71 gene on chromosome 2p23.
Identifier: DOID:0110364
Synonyms: C2ORF71 & PCARE-RELATED DISORDERS; PCARE-RELATED DISORDERS; Rod-cone dysplasia 4; RP54
Parent terms: is a retinitis pigmentosa
Evidence codes: IEA electronic annotation

Associated genes (2):
- pcare.S (photoreceptor cilium actin regulator S homeolog): implicated via orthology, IEA based on PCARE (Hsa)
- pcare.L (photoreceptor cilium actin regulator L homeolog): implicated via orthology, IEA based on PCARE (Hsa)
